Organism: Homo sapiens
Source: Rat Genome Database disease ontology annotations
Evidence codes: IAGP association of genotype and phenotype

Genes annotated directly (3):
- NF1 (neurofibromin 1): IAGP from ClinVar PMID:25741868
- GCDH (glutaryl-CoA dehydrogenase): IAGP from ClinVar PMID:25741868
- SBDS (SBDS ribosome maturation factor): IAGP from ClinVar PMID:25741868

Further genes annotated to more specific terms (3):
ACADVL, ETFA, SUGCT

Disease: Glutaric Aciduria
Identifier: DOID:9009132
Synonyms: glutaric acidemia
Parent terms: is a amino acid metabolic disorder
Child terms with annotated genes: glutaric acidemia I (2); glutaric acidemia type 3 (2); Glutaric Aciduria 2 (1)
